Disease: inborn disorder of lysine and hydroxylysine metabolism
Species: Homo sapiens
Database: GenCC gene-disease validity submissions
Identifier: MONDO:0017351

Genes (1):
- HYKK (hydroxylysine kinase): limited (autosomal recessive, PanelApp Australia) PMID:23242558

Shown not to apply (1):
- HYKK : no known disease relationship (unknown, ClinGen)
